Gene set: cellular response to unfolded protein (GO:0034620)
Species: Caenorhabditis elegans
Database: WormEnrichr library GO Biological Process 2018
Set type: genes annotated to a Gene Ontology biological process

Genes (17):
hsp-3, hsp-4, ced-1, hsp-60, stc-1, ubl-5, dve-1, gcn-2, hsp-70, haf-1, spg-7, atfs-1, clpp-1, F11F1.1, hsp-1, lin-65, hsp-6
